Gene set: SKNO1
Species: Homo sapiens
Database: Harmonizome dataset DepMap CRISPR Gene Dependency
Description: cell line derived from haematopoietic and lymphoid tissue (Cancer Cell Line Encyclopedia)
Link: https://depmap.org/portal/cell_line/ACH-001656
Set type: cell line
Association: gene-cell line associations by sensitivity of cell line to gene knockdown
Measurement: relative cell proliferation

Genes (453):
KIT, RUNX1T1, CDKN2A, JAK2, CSF2RB, HEXD, TRADD, RAB8A, MCM9, BMI1, SUFU, WIPF1, HHEX, GFI1, RAB40B, TNIP1, FBF1, TCF12, GATA2, OGFOD3, CEBPE, EDRF1, LMO2, MOSMO, SEMA6B,
DENND4A, CDYL, TM4SF19, CBX2, SPI1, SMIM5, SCN3B, HROB, SECTM1, JAK1, CELF2, KRTAP10-11, AP2A1, JAML, ATP6V0A2, CD300A, FRAT1, WAS, SLC39A13, RUNX1, PI4K2B, CEP95, FOXO1, TRIM50, DMXL1,
FUT5, UNK, SWSAP1, HDAC7, CTDSP1, CHST13, CHD5, VSIG10L, HSPBAP1, CAMK2G, SCN5A, MCM8, STAT5A, GPR142, CSTF2, VMAC, SLC51A, NHERF4, GGA3, MNT, TTC14, ERCC1, TRIM47, PIM1, TSPAN5,
ITGB4, CCND2, PCGF3, MAFG, UNC13D, RCN1, PRCD, SH3GL1, ATG101, KHDC4, PSG2, LPCAT3, CDK3, RSRP1, FSCN2, ERCC4, LMTK1, TNPO2, ITSN2, PLIN4, TNRC18, MELTF, ACER1, ERP29, AGFG1,
PSG1, ATOH1, GNG5, RAB5C, MTCL2, OTOP3, CATIP, GSE1, MBD2, NARF, COL18A1, SERPINE1, ZNRF4, EZH2, DISP2, DMP1, IGSF8, WASHC2C, HID1, CRISPLD2, PICALM, TSKS, GNAI2, ACSL4, COX16,
CITED2, SLC25A35, SIDT1, GALK1, KCNIP1, GSTA1, ZNRF2, FANCD2, NCBP3, ARHGAP39, RREB1, BTBD17, GCLC, EPHA2, NAT8, CYP21A2, LRP8, SLC26A11, APEX2, PPP1R27, VPS8, SIMC1, NOTUM, PGC, GH1,
MAPKAPK5, BIRC2, RAB37, ABCA8, RAD51B, STAB1, UROS, PRSS3, SCO1, TMEM132D, LYPLA2, LIPT1, CDK13, HSPA6, GTF2IRD1, RB1CC1, OTOP2, SLC38A12, MACIR, EMC2, ATG9A, CBLN3, MTF1, GAB2, RBM7,
CHRAC1, MAPK6, ADNP2, JADE2, CANT1, PTP4A2, EMC6, TRIM65, SLC16A3, TMEM200B, FUT2, KMT2A, LLGL2, NXPE2, KL, ZBTB7B, CARD14, CLEC4G, ZNF687, SOS1, RHBDF2, KCTD2, TMEM235, RNF31, TMEM222,
ECT2L, MYB, SLC16A5, STEEP1, CPOX, STMP1, EPHB4, MST1R, RECQL5, CRAMP1, ADAMTS10, FUT7, PIAS1, BRPF1, SLC38A5, CES1, WDR45B, RUNX2, LRRC45, AK2, DUS1L, MBNL1, IFT70A, UBFD1, WDR59,
GFM2, GIGYF1, ACTR5, WNT5B, RPRD2, PPCS, S100P, PPCDC, SDK2, LMAN1L, PAGR1, METTL23, FAAP100, PFN3, SAMHD1, AANAT, DSE, PDLIM5, STAT5B, USH1G, FGF11, STK11, H1-5, CLCF1, RFWD3,
PKD2L1, SLX4, ENPP7, TEX44, C3, LDLR, FAR2, ICAM3, NDUFB2, NSUN5, PIK3R1, MYG1, LRRC8B, ZGLP1, PDSS2, UBE2O, CBFB, MAPK13, UCN2, CMTM6, RC3H1, CYP2A13, MUC20, PBX2, TMC6,
FANCI, OR8B12, SDC3, CYB561, CASTOR2, CHST5, ARSA, NLRP8, TRIP13, SENP5, NAIF1, DENND4B, CST4, CXCL1, SLC22A17, EIF4E2, GOLGA6D, ARID1A, FCHSD2, HASPIN, DAB2, GPR108, FLI1, IL40, RBM33,
PLIN2, EVI5L, RASGEF1C, RAD52, PCP2, OR10G9, KCNC4, LARP4B, PURA, RIMKLB, TDP2, NSRP1, PTGER4, TNRC6C, LDB1, ZNF496, MMGT1, NDUFA9, ARHGAP11A, SIGLEC15, RMND5A, NAF1, RABIF, FAM43A, LY9,
RBM15, PMM2, WBP2, OR2T27, CD300E, PMVK, ZMYND8, ZEB2, MTO1, RNASEH1, VMA21, PET117, LRRN2, RNF2, OXLD1, REST, ITGAD, TGM5, DOT1L, TEPSIN, NDUFA1, SCRIB, PSG8, P2RY11, FES,
PELI3, SLC7A1, SIGLECL1, PCM1, TRIM54, PHAF1, ANKH, ST8SIA3, DIAPH1, GPAT2, CD3E, OTULINL, SLC35G6, KDM4B, PGM3, OR1L3, TTYH3, NUDT2, SAMSN1, ORAI2, FOXJ1, TRABD, CD7, SAMD4B, DOCK6,
CEP295NL, SLC16A6, HIF1AN, GRAMD1A, DARS2, PYCR1, CNTNAP3, SPOCK2, WT1, HSD3B7, FASTKD5, CDR2L, BRIP1, TMEM276, ADGRE5, NMNAT1, USP34, DDX39A, KEAP1, HTT, ATP2B1, GATB, DPP9, KHDRBS1, TEDC2,
SRRD, RANBP3, CLDN7, ZNF367, MRPS33, FCHO1, PRKRIP1, TIPE1, B9D2, THOC6, TTYH2, KCNA1, ASPSCR1, CARS2, TNXB, HOXD11, AURKAIP1, SCYL2, LIN28A, RNFT1, PSME2, PAXIP1, TBC1D16, USB1, CST2,
COQ5, STXBP1, ACAD11, TRAF2, NDUFC1, MEN1, PFKFB4, FBXO24, NT5C, CXCL5, STAG2, FOLH1, CENPU, TP53BP1, DRAP1, C1QTNF6, PHC3, AAAS, DAPK2, ZKSCAN5, GLB1L2, API5, NUP188, CEP43, CCDC137,
SCAF1, WDR53, PIP4P2
